Organism: Homo sapiens
Source: Probes & Drugs

Targets (6):
- MAP2K5 (mitogen-activated protein kinase kinase 5): inhibitor
- PLK1 (polo like kinase 1): inhibitor; biochemical pActivity 6.08
- STK10 (serine/threonine kinase 10): inhibitor; biochemical pActivity 6.21
- SLK (STE20 like kinase): inhibitor; biochemical pActivity 5.94
- PLK3 (polo like kinase 3): inhibitor
- PLK2 (polo like kinase 2): inhibitor

Compound: GSK204607
